Phenotype: abnormal development of embryo
Species: Xenopus tropicalis
Database: Xenbase phenotype annotations
Description: An abnormal development of the embryo.
Identifier: XPO:0131871

Genes whose perturbation gives this phenotype (36):
- arid4a (AT-rich interaction domain 4A): morpholino injection PMID:17112317
- baz1b (bromodomain adjacent to zinc finger domain 1B): morpholino injection PMID:17112317
- calhm2 (calcium homeostasis modulator 2): morpholino injection PMID:17112317
- cdk2ap2 (cyclin-dependent kinase 2 associated protein 2): morpholino injection PMID:17112317
- cep295 (centrosomal protein 295): morpholino injection PMID:17112317
- cpsf4 (cleavage and polyadenylation specific factor 4): morpholino injection PMID:17112317
- dock7 (dedicator of cytokinesis 7): morpholino injection PMID:17112317
- dync1li1 (dynein cytoplasmic 1 light intermediate chain 1): morpholino injection PMID:17112317
- dynlt1 (dynein light chain Tctex-type 1): morpholino injection PMID:17112317
- ext1 (exostosin glycosyltransferase 1): morpholino injection PMID:17112317
- fgfr3 (fibroblast growth factor receptor 3 (achondroplasia, thanatophoric dwarfism)): morpholino injection PMID:17112317
- fgfr4 (fibroblast growth factor receptor 4): morpholino injection PMID:17112317
- kmt5b (lysine methyltransferase 5B): morpholino injection PMID:17112317
- lefty1 (left-right determination factor 1): morpholino injection PMID:17112317
- mark2 (microtubule affinity regulating kinase 2): morpholino injection PMID:17112317
- myo18b (myosin 18b): morpholino injection PMID:17112317
- ncaph2 (non-SMC condensin II complex subunit H2): morpholino injection PMID:17112317
- padi2 (peptidyl arginine deiminase 2): morpholino injection PMID:17112317
- pced1a (PC-esterase domain containing 1A): morpholino injection PMID:17112317
- pdss2 (decaprenyl diphosphate synthase subunit 2): morpholino injection PMID:17112317
- rtf2 (replication termination factor 2): morpholino injection PMID:17112317
- rxrb (retinoid X receptor beta): morpholino injection PMID:17112317
- skida1 (SKI/DACH domain containing 1): morpholino injection PMID:17112317
- smad10 (SMAD family member 10): morpholino injection PMID:17112317
- smad2 (SMAD family member 2): morpholino injection PMID:17112317
- smad3 (SMAD family member 3): morpholino injection PMID:17112317
- smad6 (SMAD family member 6): morpholino injection PMID:17112317
- smad9 (SMAD family member 9): morpholino injection PMID:17112317
- spice1 (spindle and centriole associated protein 1): morpholino injection PMID:17112317
- st13 (ST13, Hsp70 interacting protein): morpholino injection PMID:17112317
- suv39h2 (suppressor of variegation 3-9 homolog 2): morpholino injection PMID:17112317
- tgif1 (TGFB induced factor homeobox 1): morpholino injection PMID:17112317
- tsg101 (tumor susceptibility 101): morpholino injection PMID:17112317
- ubn2 (ubinuclein 2): morpholino injection PMID:17112317
- vhl (von Hippel-Lindau tumor suppressor): morpholino injection PMID:17112317
- znf326 (zinc finger protein 326): morpholino injection PMID:17112317
